Organism: Mus musculus
Source: Enrichr library MGI Mammalian Phenotype 2017
Set type: genes associated with a phenotype

Genes (45):
Ramp1 Pglyrp3 Selplg Pglyrp1 Myd88 Clec12a Ccr2 Rag2 Retnlb Smpdl3b Pglyrp2 Irak4 Ikbkg Ccr1 Clic4 Hspb1 Fastk SERPINB1 Lepr Clec4n Il17rb Ccr4 Clec4d Lep Fcer1g
Cd44 Asah1 Mmp28 Vdr Tnfaip3 Slc37a4 F3 Tnfrsf12a Tnfrsf1a Ido2 Abcg1 Ptprc Nod1 Dusp1 Cd274 CCL13 Grn Il17b Trpv1 Sigirr

Set: MP:0008722 abnormal chemokine secretion
